Organism: Homo sapiens
Source: ChEA3 tissue library, heart
Content: genes co-expressed with the factor in samples of this tissue

Co-expressed genes (300):
ZNF225, MCM9, ZNF569, CLPB, STX17, TTC5, ABCB9, ZNF410, EML6, KIF13B, ZNF573, CHM, RIC1, ZNF846, TTC21B, ZNF559-ZNF177, ZNF717, NSUN6, ZNF780A, TANGO6, KLHL27, WDR70, PHLPP2, ORC3, TRIM4,
STXBP5, GNL3L, ZNF490, ZNF343, PPFIA1, BLTP2, P2RX4, FAR2, DYNC1H1, CCDC18, PTPN7, MYCBP2, ZNF470, CDC27, MDM2, ANKFY1, WRN, EML1, DNAJC16, POT1, TMF1, FGGY, ZBTB35, SLC25A16, PIWIL4,
FAM204A, ANKRD44, BCLAF3, NAALADL2, ZNF140, RBM19, B3GALNT2, ELP3, MFAP3, NRP1, DHX57, PLA2R1, ABRAXAS1, PCBP3, LRRC58, FRRS1, ZNF557, ADGRE2, GPATCH2L, ZNF234, FLACC1, MCPH1, GALNT11, ZNF805, RAD52,
CBLL1, SMAD1, DENND6A, ZDHHC20, ZNF283, MACROD2, BEND7, LINC01347, SLX4, ZNF773, RPTOR, TCTN2, CFAP70, LSG1, TMEM62, DIAPH2, ZNF530, ELOA, GTPBP10, CNOT10, DIRC3, ZFY, ATL3, UBR2, ZNF782,
HAUS2, ZNF778, METTL6, POLK, ZFYVE26, LILRB4, KRABD4, SLC16A4, FOXP2, SLC2A13, HEATR3, CD96, FAM151B, BIVM-ERCC5, ENTPD3, PRELID2, DNAI4, IFT38, ZNF354C, C21orf91, APBB2, ZFP1, VCPIP1, RBBP5, ZNF133,
ZNF568, ITPRIPL2, ZNF101, SLC22A4, DHX29, ZNF829, GNB4, UHRF2, OBI1, PUS7L, ZNF510, TRAPPC10, ULK4, FBXO16, HERC1, MCTP2, UBR5, ZNF461, SPTY2D1, SCGB2B2, DPYD, BIRC6, CEP152, COG7, ZNF621,
PIK3C3, ZNF236, DNAJC24, TULP4, TANK, INO80D, MIER1, APIP, PEX1, ELMO2, P2RX7, SYNE3, NOP14, ZNF45, XYLB, CCDC146, ZNF670, RP11-568K15.1, NVL, PRDM15, SLC12A2, DNMBP, STXBP4, SLC6A12, DUOX1,
ZNF426, ZMYM4, RAD17, ZNF845, RECQL, UBE3C, PIGB, DNAJC13, LRRC37A17P, LL22NC03-80A10.6, ZNF420, ASB9, ZNF221, SHQ1, STX6, ZFP82, NOL10, NRXN2, TRAPPC8, RP11-176H8.1, NCKAP1L, ZBTB1, ZNF442, PARP4, ZRANB1,
ACVR2A, TMEM260, KLHL5, DFFB, CDYL2, CCDC181, FAM47E, MNAT1, ZNF790, ZNF549, EFHC1, ALKAL2, L3HYPDH, TBCE, TMEM144, PUS10, CRYBG1, PGPEP1L, UGGT1, PARG, RP11-507K12.1, SLC25A51, EIF2AK3, PRICKLE2, PACRGL,
CSNK1G1, ROCK1, DUS2, TDRKH, SNX18, ZNF28, NFKB1, CYP2U1, TCEANC, UMAD1, FAM13B, NCOR1, LMLN, GUSBP9, USP45, ZNF229, HSPA14, USP3, ZNF23, CEP170, DUSP18, CTTNBP2NL, ZNF879, SATB2, EPC1,
GIGYF2, FXYD6-FXYD2, CREB1, WASHC4, ANKAR, FAM221A, DTWD1, DCLRE1C, ZNF701, MAP9, LILRA1, AMFR, MTERF1, MED8, ZNF570, TTC13, MIA3, ZCCHC7, LTN1, WASHC5, EEF2K, DIS3L, SRGAP1, CDC40, TECPR2,
RP11-252A24.2, LRIF1, PLB1, CEPT1, ANKRD27, RELCH, SMURF1, ZNF702P, ZNF407, SP140, MAP3K4, EFCAB3, CRACR2A, ERMAP, RBAK-RBAKDN, EHBP1, COP1, UTP15, STRN3, KIAA2012, HLA-L, EDRF1, INTS8, ZNF250, ZNF793

Transcription factor: ZSCAN20 (zinc finger and SCAN domain containing 20)
